Organism: Homo sapiens
Source: LncTarD

Negatively regulated targets (2):
- LINC00667 (long independently transcribed non-coding RNA 667): Chronic renal failure, cell proliferation(+);cell migration(+);apoptosis process(-);epithelial to mesenchymal transition(-); PMID 30555030
- H19 (H19 imprinted maternally expressed transcript): Osteoporosis, sponge, cell proliferation(+);cell differentiation(+); PMID 31918667

Regulator (lncRNA or gene): miR-19b-3p
